Organism: Homo sapiens
Source: Harmonizome dataset GeneRIF Biological Term Annotations
Set type: biological term
Association: gene-biological term associations from literature-supported statements describing functions of genes
Measurement: association by literature curation

Genes (155):
ABCB1, ABCB6, ABCC8, ABCG2, ACP5, ADAMTS13, ADAMTS5, ADAMTS8, ADORA2B, AGER, AGTR1, AHSP, AKR1B1, AKR1B10, ALB, APP, ASAH2, ASIP, ASPA, ATP7A, AVP, B2M, BCO2, CA2, CCL18,
CCR5, CD4, CDH1, CFB, CFTR, CGAS, CHRM2, CHRNA7, CISD1, CLIC1, COX17, CRYAA, CRYBB1, CRYZ, CTNNB1, CTSE, CXCR4, CYCS, CYGB, CYP24A1, CYP2A6, CYP2J2, DBR1, EGFR, ELAVL1,
ENTPD3, ERBB2, ERCC1, ERCC4, ERO1A, F10, F2, F3, F9, FAM3B, FEZ1, FN1, GCK, GDF5, GGCX, GHSR, GLP1R, GLUD1, GP1BA, GP9, GPAA1, GSKIP, HBA1, HBB, HIF1AN,
HLA-A, HLA-DMB, HLA-DRB1, HMGB1, HSD3B1, HSF1, HTRA1, IAPP, ICAM1, IL2, IL2RG, INS, ITGA2B, ITGA5, ITGAL, ITGB2, ITGB3, JAG1, LCN1, LMNB1, LYZ, MAN1B1, MAOA, MAOB, MBL2,
MC1R, METAP2, MGLL, MMP14, MMUT, MPG, NFU1, NGB, NME1, NOD1, OAS3, OGG1, OTUB1, OXT, PARN, PDIA2, PDIA3, PLP1, PNP, PRDX5, PRKN, PRL, QPCT, RHO, RNASEH1,
RNASEK, RNF146, SCO1, SDC1, SELPLG, SERPING1, SLC15A1, SLC18A2, SLC23A1, SLC23A2, SLC28A3, SLC4A1, SMPD1, SNCA, SOD1, TARDBP, TDG, TFR2, TGM2, THBS1, TPSB2, TTN, TXNDC12, UBE2D1, UBE2N,
UHRF2, VEGFA, VKORC1, VWF, WNT3A

Set: bond
